Cell type: Neutrophil, Undefined
Species: Mus musculus
Database: CellMarker 2.0
Cell Ontology: CL:0000775
Papers: Single-cell transcriptomics of the naked mole-rat reveals unexpected features of mammalian immunity. PLoS biology 2019 (PMID 31751331) | Soluble PD-L1 improved direct ARDS by reducing monocyte-derived macrophages. JCI insight 2019 (PMID 31829999) | Lineage tracing on transcriptional landscapes links state to fate during differentiation. Science (New York, N.Y.) 2020 (PMID 31974159) | Oxidative Stress Product, 4-Hydroxy-2-Nonenal, Induces the Release of Tissue Factor-Positive Microvesicles From Perivascular Cells Into Circulation. Arteriosclerosis, thrombosis, and vascular biology 2020 (PMID 33028097) | Novel Circulating and Tissue Monocytes as Well as Macrophages in Pancreatitis and Recovery. Gastroenterology 2021 (PMID 34450180) | Neutrophils direct preexisting matrix to initiate repair in damaged tissues. Nature immunology 2022 (PMID 35354953)
Tissue: Undefined
Condition: normal

Marker genes (34):
- Bst1 (bone marrow stromal cell antigen 1): reported as CD157; company (PMID )
- CD17: company (PMID )
- Cd177 (CD177 antigen): company (PMID )
- CD181: company (PMID )
- Cd24a (CD24a antigen): company (PMID )
- CD281: company (PMID )
- CD282: company (PMID )
- CD284: company (PMID )
- CD286: company (PMID )
- CD289: company (PMID )
- CD66b: company (PMID )
- CD66d: company (PMID )
- CD89: company (PMID )
- Cd93 (CD93 antigen): company (PMID )
- Ceacam1 (CEA cell adhesion molecule 1): reported as CD66a; company (PMID )
- Cr2 (complement receptor 2): reported as CD35; company (PMID )
- Csf1r (colony stimulating factor 1 receptor): reported as CD115; company (PMID )
- Csf2ra (colony stimulating factor 2 receptor, alpha, low-affinity (granulocyte-macrophage)): reported as CD116; company (PMID )
- Csf3r (colony stimulating factor 3 receptor): company (PMID )
- Cxcr2 (C-X-C motif chemokine receptor 2): experiment (PMID 31751331)
- Cxcr4 (C-X-C motif chemokine receptor 4): company (PMID )
- Elane (elastase, neutrophil expressed): experiment (PMID 31974159)
- Fut4 (fucosyltransferase 4): reported as CD15; company (PMID )
- Gfi1 (growth factor independent 1 transcription repressor): experiment (PMID 31974159)
- Gsr (glutathione reductase): reported as Gr-1; company (PMID ); experiment (PMID 31829999)
- Itgam (integrin alpha M): company (PMID ); experiment (PMID 31829999)
- Ly6g (lymphocyte antigen 6 family member G): company (PMID ); experiment (PMID 33028097, 35354953)
- Ly6Gc: experiment (PMID 34450180)
- MHC class II: company (PMID )
- Mme (membrane metallo endopeptidase): reported as CD10; company (PMID )
- Mpo (myeloperoxidase): experiment (PMID 31974159)
- Nectin2 (nectin cell adhesion molecule 2): company (PMID )
- Siglec-F: company (PMID )
- Spn (sialophorin): company (PMID )
